microRNA set: axon extension involved in axon guidance (GO:0048846)
Species: Homo sapiens
Database: miEAA, GO Annotations indirect mature

microRNAs (123):
- hsa-miR-1-3p
- hsa-miR-10b-5p
- hsa-miR-1197
- hsa-miR-1224-5p
- hsa-miR-1238-3p
- hsa-miR-124-3p
- hsa-miR-1277-5p
- hsa-miR-1324
- hsa-miR-1343-3p
- hsa-miR-141-5p
- hsa-miR-148a-3p
- hsa-miR-148b-3p
- hsa-miR-149-3p
- hsa-miR-152-3p
- hsa-miR-16-5p
- hsa-miR-181a-5p
- hsa-miR-185-3p
- hsa-miR-186-5p
- hsa-miR-1908-5p
- hsa-miR-190a-3p
- hsa-miR-192-5p
- hsa-miR-196a-5p
- hsa-miR-206
- hsa-miR-208a-5p
- hsa-miR-208b-5p
- hsa-miR-214-3p
- hsa-miR-215-5p
- hsa-miR-218-2-3p
- hsa-miR-218-5p
- hsa-miR-223-3p
- hsa-miR-24-3p
- hsa-miR-26a-5p
- hsa-miR-3064-3p
- hsa-miR-3074-5p
- hsa-miR-3145-3p
- hsa-miR-3154
- hsa-miR-3163
- hsa-miR-3179
- hsa-miR-320a-3p
- hsa-miR-323a-5p
- hsa-miR-330-3p
- hsa-miR-331-3p
- hsa-miR-335-5p
- hsa-miR-338-3p
- hsa-miR-338-5p
- hsa-miR-3619-5p
- hsa-miR-3667-3p
- hsa-miR-369-3p
- hsa-miR-3690
- hsa-miR-374a-5p
- hsa-miR-374b-5p
- hsa-miR-374c-5p
- hsa-miR-3937
- hsa-miR-421
- hsa-miR-4254
- hsa-miR-4266
- hsa-miR-4291
- hsa-miR-4434
- hsa-miR-4505
- hsa-miR-4511
- hsa-miR-4516
- hsa-miR-4640-5p
- hsa-miR-4656
- hsa-miR-4691-5p
- hsa-miR-4695-5p
- hsa-miR-4706
- hsa-miR-4713-5p
- hsa-miR-4722-3p
- hsa-miR-4726-5p
- hsa-miR-4728-5p
- hsa-miR-4749-5p
- hsa-miR-4751
- hsa-miR-4755-3p
- hsa-miR-4779
- hsa-miR-483-5p
- hsa-miR-485-5p
- hsa-miR-486-5p
- hsa-miR-5004-5p
- hsa-miR-5008-3p
- hsa-miR-5011-5p
- hsa-miR-5193
- hsa-miR-541-3p
- hsa-miR-5692b
- hsa-miR-5692c
- hsa-miR-570-3p
- hsa-miR-5703
- hsa-miR-5787
- hsa-miR-6077
- hsa-miR-6083
- hsa-miR-6085
- hsa-miR-629-3p
- hsa-miR-646
- hsa-miR-6508-3p
- hsa-miR-654-5p
- hsa-miR-655-3p
- hsa-miR-656-3p
- hsa-miR-660-3p
- hsa-miR-663a
- hsa-miR-670-3p
- hsa-miR-6727-3p
- hsa-miR-6734-3p
- hsa-miR-6737-3p
- hsa-miR-6749-3p
- hsa-miR-6769a-5p
- hsa-miR-6769b-5p
- hsa-miR-6770-5p
- hsa-miR-6777-5p
- hsa-miR-6783-3p
- hsa-miR-6785-5p
- hsa-miR-6787-5p
- hsa-miR-6792-3p
- hsa-miR-6813-5p
- hsa-miR-6878-5p
- hsa-miR-6883-5p
- hsa-miR-6884-5p
- hsa-miR-6889-5p
- hsa-miR-7-5p
- hsa-miR-7152-5p
- hsa-miR-7157-3p
- hsa-miR-761
- hsa-miR-9-5p
- hsa-miR-922
- hsa-miR-92a-2-5p
